# BIOCARTA_ERYTH_PATHWAY

Organism: Rattus norvegicus
Source: MSigDB C2, Enrichment Map gene sets
Note: members projected from human orthologs

Genes (12):
Il1a, Il9, Igf1, Tgfb3, Flt3, Tgfb1, Csf2, Kitlg, Tgfb2, Epo, Il11, Il6
